Organism: Homo sapiens
Source: MSigDB 2026.2.Hs, WikiPathways

Members (10):
- NOS2 (nitric oxide synthase 2)
- NOS3 (nitric oxide synthase 3)
- MT-CO1 (mitochondrially encoded cytochrome c oxidase I)
- HBB (hemoglobin subunit beta)
- HBA2 (hemoglobin subunit alpha 2)
- NOS1 (nitric oxide synthase 1)
- HBA1 (hemoglobin subunit alpha 1)
- MB (myoglobin)
- XDH (xanthine dehydrogenase)
- AOX1 (aldehyde oxidase 1)

Set: WP_EFFECTS_OF_NITRIC_OXIDE
Effects of nitric oxide
Exact source: WP1995
